# reactive cutaneous fibrous lesion

Organism: Homo sapiens
Source: DISEASES (Jensen lab), experiments channel; confidence from 1 to 5

Genes annotated directly (2):
- NEDD4 (NEDD4 E3 ubiquitin protein ligase): confidence 2, TIGA
- PRTG (protogenin): confidence 2, TIGA

Genes annotated directly: confidence 1, TIGA (6):
- FOXL2 (forkhead box L2)
- FOXL2NB (FOXL2 neighbor)
- MRPS22 (mitochondrial ribosomal protein S22)
- PRR23A (proline rich 23A)
- PRR23B (proline rich 23B)
- PRR23C (proline rich 23C)

Identifier: DOID:2053
Parent terms: is a skin disease
